transporter complex
Canis lupus familiaris, Gene Ontology annotations

A protein complex facilitating transport of molecules (proteins, small molecules, nucleic acids) into, out of or within a cell, or between cells.

Identifier: GO:1990351
Parent terms: is a protein-containing complex
Child terms with annotated genes: transmembrane transporter complex (481); peroxisomal importomer complex (3); phospholipid-translocating ATPase complex (8); intermembrane lipid transporter complex (4)
Aspect: cellular component
Further genes annotated only to more specific terms: 495
Evidence codes: IEA electronic annotation

Genes annotated directly (2):
- ERGIC2 (ERGIC and golgi 2): part of, IEA
- SLC9A1 (solute carrier family 9 member A1): part of, IEA
